Organism: Candida tropicalis MYA-3404
Source: Gene Ontology annotations
Aspect: molecular function
Evidence codes: IEA electronic annotation

Genes annotated directly: enables, IEA (10):
- CTRG_01633 (uncharacterized protein)
- CTRG_02894 (lysophospholipase 2 precursor)
- CTRG_02895 (lysophospholipase 2 precursor)
- CTRG_02896 (lysophospholipase 2 precursor)
- CTRG_02897 (lysophospholipase 2 precursor)
- DOA1 (Doa1p)
- PLB3 (lysophospholipase)
- PLB4.5 (Plb4.5p)
- PLB5 (Plb5p)
- SPO1 (putative carboxylic ester hydrolase)

Further genes annotated to more specific terms (4):
- CTRG_04313 (N-acetylphosphatidylethanolamine-hydrolyzing phospholipase D)
- PLC1 (phosphatidylinositol phospholipase C)
- PLC2 (Plc2p)
- PLD1 (phospholipase D)

GO term: glycerophospholipase activity
Catalysis of the hydrolysis of a glycerophospholipid.
Identifier: GO:0004620
Synonyms: glycerophospholipid hydrolase activity
Parent terms: is a phospholipase activity
Child terms with annotated genes: A2-type glycerophospholipase activity (1); C-type glycerophospholipase activity (2); D-type glycerophospholipase activity (2); A1-type glycerophospholipase activity (1)
